Therapeutic Target Database, successful target

Drugs by highest clinical status
Approved: Nilotinib (modulator); Asciminib; Imatinib (inhibitor); Dasatinib (inhibitor)
Phase 3: Radotinib (modulator); ABL 001 (inhibitor); ICLUSIG
Phase 2: AN-019 (inhibitor); HQP1351; Bafetinib (modulator)
Phase 1/2: NPB-001-056 (inhibitor)
Phase 1: Adaphostin (inhibitor); SCO-088
Patented: Pyridoindole derivative 3 (inhibitor); PMID25656651-Compound-16a (inhibitor); PMID25656651-Compound-30a (inhibitor); Pyrrolo[2,3-b]pyridine carboxamide derivative 1 (inhibitor); PMID25656651-Compound-15a (inhibitor); PMID25656651-Compound-23a (inhibitor); PMID25656651-Compound-20a (inhibitor); PMID25656651-Compound-11c (inhibitor); Aminopyrimidine derivative 1 (inhibitor); Pyridoindole derivative 2 (inhibitor); Pyridoindole derivative 1 (inhibitor); Aminopyrimidine derivative 3 (inhibitor); Pyrimidinyl pyrazolamine derivative 1 (inhibitor); PMID25656651-Compound-25 (inhibitor); PMID25656651-Compound-26a (inhibitor); PMID25656651-Compound-15c (inhibitor); PMID25656651-Compound-11b (inhibitor); PMID25656651-Compound-10 (inhibitor); PMID25656651-Compound-40 (inhibitor); Aminopyrimidine derivative 4 (inhibitor); PMID25656651-Compound-29b (inhibitor); PMID25656651-Compound-29a (inhibitor); PMID25656651-Compound-26b (inhibitor); PMID25656651-Compound-38 (inhibitor); PMID25656651-Compound-16b (inhibitor); PMID25656651-Compound-30b (inhibitor); PMID25656651-Compound-20b (inhibitor); PMID25656651-Compound-7 (inhibitor); PMID25656651-Compound-27 (inhibitor); PMID25656651-Compound-26c (inhibitor); PMID25656651-Compound-15b (inhibitor); PMID25656651-Compound-23b (inhibitor); Aminopyrimidine derivative 2 (inhibitor); PMID25656651-Compound-5 (inhibitor); PMID25656651-Compound-23c (inhibitor); PMID25656651-Compound-11a (inhibitor); PMID25656651-Compound-18 (inhibitor); PMID25656651-Compound-37b (inhibitor); PMID25656651-Compound-36a (inhibitor); Deuterated 3-cyanoquinoline derivative 1 (inhibitor); PMID25656651-Compound-37c (inhibitor); PMID25656651-Compound-36d (inhibitor); PMID25656651-Compound-36b (inhibitor); PMID25656651-Compound-36c (inhibitor); PMID25656651-Compound-19b (inhibitor); PMID25656651-Compound-37a (inhibitor); PMID25656651-Compound-19a (inhibitor); PMID25656651-Compound-21a (inhibitor); PMID25656651-Compound-21b (inhibitor)
Investigative: 4,3'',5''-trimethoxy-[1,1':3',1'']-terphenyl (inhibitor); 3'',5''-dimethoxy-[1,1':2',1'']-terphenyl-4-ol (inhibitor); 3'',5''-dimethoxy-[1,1':3',1'']-terphenyl-4-ol (inhibitor); (E)-4-(3,5-dimethoxystyryl)phenol (inhibitor); 4,3'',5''-trimethoxy-[1,1':2',1'']-terphenyl (inhibitor); PD-0173955 (inhibitor); HKI-9924129 (inhibitor)

Function: Activates downstream signaling pathways such as STAT5, PI3K/Akt, and Erk1/2 to lead to increased cell transformation, survival, and proliferation.
Class: Kinase
Synonyms: BCR-ABL fusion protein; BCR-ABL
Gene: BCR-ABL1
Target: Fusion protein Bcr-Abl (Bcr-Abl)
